renin-angiotensin regulation of aldosterone production
Mus musculus, Gene Ontology annotations

The process in which an increase in active angiotensin stimulates the adrenal cortices to secrete aldosterone.

Identifier: GO:0002018
Parent terms: is a renal system process involved in regulation of systemic arterial blood pressure; is a regulation of aldosterone secretion; part of regulation of blood volume by renin-angiotensin
Aspect: biological process
Evidence codes: IDA direct assay; IEA electronic annotation; IMP mutant phenotype; ISO sequence orthology

Genes annotated directly (4):
- Agt (angiotensinogen): acts upstream of or within, IMP PMID:10076178; IMP PMID:9852267 | involved in, ISO
- Agtr1a (angiotensin II receptor, type 1a): acts upstream of or within, IMP PMID:12167595 | involved in, ISO; IEA
- Agtr2 (angiotensin II receptor, type 2): involved in, ISO
- Ren1 (renin 1 structural): acts upstream of or within, IDA PMID:19293336
